Disease: chronic myeloid leukemia
Species: Homo sapiens
Database: Rat Genome Database disease ontology annotations
Description: A myeloid leukemia that is characterized by over production of white blood cells.
Identifier: DOID:8552
Synonyms: chronic granulocytic leukaemia; chronic granulocytic leukemia; chronic granulocytic leukemias; chronic myelocytic leukemia; chronic myelocytic leukemias; chronic myelogenous leukaemia
Parent terms: is a myeloid neoplasm; is a myeloid leukemia
Child terms with annotated genes: familial chronic myelocytic leukemia-like syndrome (1); chronic myelogenous leukemia, BCR-ABL1 positive (20); Myeloid Leukemia, Accelerated Phase (2); Blast Crisis (6); Myeloid Leukemia, Chronic-Phase (6)
Evidence codes: IAGP association of genotype and phenotype; IDA direct assay; IEP expression pattern; IGI genetic interaction; IMP mutant phenotype; ISO sequence orthology; ISS sequence or structural similarity; TAS traceable author statement

Genes annotated directly (56):
- ABCB1 (ATP binding cassette subfamily B member 1): susceptibility, IAGP PMID:26250462 | treatment, IAGP PMID:24581936
- ABCC2 (ATP binding cassette subfamily C member 2): treatment, IAGP PMID:25060527
- ABCG2 (ATP binding cassette subfamily G member 2 (JR blood group)): susceptibility, IAGP PMID:26250462 | treatment, IAGP PMID:24123600; IAGP PMID:24581936
- ABL1 (ABL proto-oncogene 1, non-receptor tyrosine kinase): IAGP from ClinVar; IAGP from OMIM; IAGP PMID:12067277; 4 more | susceptibility, IAGP PMID:3021820 | treatment, IAGP PMID:23289634; IMP PMID:21481795
- ACE (angiotensin I converting enzyme): IEP PMID:19761684
- AGT (angiotensinogen): IEP PMID:19761684
- AKT1 (AKT serine/threonine kinase 1): IDA PMID:17900686
- ASXL1 (ASXL transcriptional regulator 1): IAGP from ClinVar PMID:36068610
- BCL2L1 (BCL2 like 1): IDA PMID:20728382
- BCR (BCR activator of RhoGEF and GTPase): IAGP from OMIM; IAGP PMID:12067277; IAGP PMID:1362728; 1 more | disease progression, IAGP PMID:2683759; IAGP PMID:7683349 | susceptibility, IAGP PMID:3101769 | treatment, IEP PMID:12613514
- CASP6 (caspase 6): treatment, IEP PMID:31952546
- CD36 (CD36 molecule (CD36 blood group)): IEP PMID:8555064
- CD40 (CD40 molecule): IEP PMID:16527350
- CDKN1B (cyclin dependent kinase inhibitor 1B): IEP PMID:20200561
- CDKN2A (cyclin dependent kinase inhibitor 2A): treatment, IEP PMID:16533530
- CHEK2 (checkpoint kinase 2): IAGP from ClinVar PMID:10617473
- CRKL (CRK like proto-oncogene, adaptor protein): IDA PMID:17900686
- CYP1A1 (cytochrome P450 family 1 subfamily A member 1): treatment, IAGP PMID:26464823
- CYP3A5 (cytochrome P450 family 3 subfamily A member 5): susceptibility, IAGP PMID:21039054 | treatment, IAGP PMID:19584153
- DNMT1 (DNA methyltransferase 1): disease progression, IEP PMID:11222358
- DNMT3A (DNA methyltransferase 3 alpha): disease progression, IEP PMID:11222358
- DNMT3B (DNA methyltransferase 3 beta): disease progression, IEP PMID:11222358
- E2F1 (E2F transcription factor 1): IEP PMID:26460262
- ERCC2 (ERCC excision repair 2, TFIIH core complex helicase subunit): IAGP PMID:24955348; IAGP PMID:25311495
- EZH2 (enhancer of zeste 2 polycomb repressive complex 2 subunit): IEP PMID:27070757
- FAS (Fas cell surface death receptor): susceptibility, IAGP PMID:26563376
- FASLG (Fas ligand): susceptibility, IAGP PMID:26563376
- FCGR2A (Fc gamma receptor IIa): IEP PMID:8632671
- FGFR3 (fibroblast growth factor receptor 3): IEP PMID:14562121
- GAB2 (GRB2 associated binding protein 2): disease progression, IEP PMID:22858987
- HES1 (hes family bHLH transcription factor 1): ISO PMID:19861684
- HLA-DQA1 (major histocompatibility complex, class II, DQ alpha 1): IAGP PMID:17893434 | onset, IAGP PMID:17387388
- HLA-DQB1 (major histocompatibility complex, class II, DQ beta 1): IAGP PMID:17893434
- HMOX1 (heme oxygenase 1): ISO PMID:22139798
- IKZF1 (IKAROS family zinc finger 1): IAGP from ClinVar
- IL10 (interleukin 10): treatment, IAGP PMID:20305143
- IL1B (interleukin 1 beta): severity, IEP PMID:7949186
- IL1RN (interleukin 1 receptor antagonist): severity, IEP PMID:7949186
- KRAS (KRas proto-oncogene, GTPase): IAGP from ClinVar PMID:11668624
- MDM2 (MDM2 proto-oncogene): onset, IAGP PMID:23818300
- MIR150 (microRNA 150): IEP PMID:21501493
- MLF1 (myeloid leukemia factor 1): TAS PMID:15659732
- MTHFR (methylenetetrahydrofolate reductase): IAGP PMID:17156840
- NPM1 (nucleophosmin 1): TAS PMID:15659732
- NQO1 (NAD(P)H quinone dehydrogenase 1): IAGP PMID:16235982
- PECAM1 (platelet and endothelial cell adhesion molecule 1): IEP PMID:16521495
- PRAME (PRAME nuclear receptor transcriptional regulator): IEP PMID:20838376
- SMAD4 (SMAD family member 4): IEP PMID:29951173
- SRSF1 (serine and arginine rich splicing factor 1): IEP PMID:23228155
- STAT5A (signal transducer and activator of transcription 5A): IEP PMID:31952546 | disease progression, ISO PMID:16522816 | treatment, IEP PMID:31952546
- TERT (telomerase reverse transcriptase): IEP PMID:15068898
- TGFB1 (transforming growth factor beta 1): IEP PMID:29951173
- TP53 (tumor protein p53): IAGP from ClinVar; IAGP from ClinVar PMID:12826609
- USP15 (ubiquitin specific peptidase 15): IEP PMID:31952546
- VEGFA (vascular endothelial growth factor A): susceptibility, IAGP PMID:19141860
- XRCC1 (X-ray repair cross complementing 1): susceptibility, IAGP PMID:26250462

Genes annotated directly: ISS from MouseDO (4):
CHORDC1 NCSTN SH2B3 SIPA1

Shown not to apply (1):
- GPX1 (glutathione peroxidase 1): no association, IAGP PMID:25436036

Further genes annotated to more specific terms (24):
AICDA ALOX5 BIRC5 BMAL1 BMI1 CA9 CRY1 CRY2 ERCC1 ESR2 GFI1 GFI1B GSTP1 HMMR HSPA5 IFNA2 IRF8 MAPK14 PER1 PER2 PER3 PRTN3 TCN2 WT1
